iModulon: YneJ
Species: Escherichia coli K-12
Database: iModulonDB, PRECISE 278
Function: Unknown Function
Category: Regulator Discovery
Method: independent component analysis of RNA-seq profiles; genes with weights of opposite sign move in opposite directions

Genes (5):
- sad (succinate semialdehyde dehydrogenase (NAD(P)(+)) Sad): weight +0.324
- proQ (RNA chaperone ProQ): weight -0.298
- glsB (glutaminase 2): weight +0.147
- yneG (DUF4186 domain-containing protein YneG): weight +0.130
- entC (isochorismate synthase EntC): weight -0.121
